histone H3-K79 methylation (GO:0034729)
Mus musculus, miEAA, GO Annotations indirect mature

microRNAs (1):
- mmu-miR-26a-5p
